Organism: Homo sapiens
Source: Harmonizome dataset GO Biological Process Annotations 2015
Set type: biological process

Genes (22):
- DPYD (dihydropyrimidine dehydrogenase)
- CMPK1 (cytidine/uridine monophosphate kinase 1)
- NME7 (NME/NM23 family member 7)
- NME3 (NME/NM23 nucleoside diphosphate kinase 3)
- NME5 (NME/NM23 family member 5)
- UMPS (uridine monophosphate synthetase)
- NME8 (NME/NM23 family member 8)
- CAD (carbamoyl-phosphate synthetase 2, aspartate transcarbamylase, and dihydroorotase)
- UCK1 (uridine-cytidine kinase 1)
- UPP1 (uridine phosphorylase 1)
- UCKL1 (uridine-cytidine kinase 1 like 1)
- NME9 (NME/NM23 family member 9)
- CTPS2 (CTP synthase 2)
- UPRT (uracil phosphoribosyltransferase homolog)
- NME4 (NME/NM23 nucleoside diphosphate kinase 4)
- NME6 (NME/NM23 nucleoside diphosphate kinase 6)
- RP2 (RP2 activator of ARL3 GTPase)
- UPP2 (uridine phosphorylase 2)
- NME1 (NME/NM23 nucleoside diphosphate kinase 1)
- UCK2 (uridine-cytidine kinase 2)
- DHODH (dihydroorotate dehydrogenase (quinone))
- CTPS1 (CTP synthase 1)

Gene set: pyrimidine ribonucleoside biosynthetic process
The chemical reactions and pathways resulting in the formation of any ribonucleoside, a nucleoside in which a pyrimidine base is linked to a ribose (beta-D-ribofuranose) molecule. (Gene Ontology, GO_0046132)
Link: http://amigo.geneontology.org/amigo/term/GO:0046132
